Organism: Homo sapiens
Source: GeneSigDB
Tissue: Endometrial
Study organism: Human
Platform: Affymetrix human genome U133 (HG-U133A and HG-133B)
Source paper: PMID 15930340, Table11

Genes (42):
- DLX5 (distal-less homeobox 5)
- IL20RA (interleukin 20 receptor subunit alpha)
- TFF3 (trefoil factor 3)
- PLAG1 (PLAG1 zinc finger)
- UCHL1 (ubiquitin C-terminal hydrolase L1)
- SLC26A2 (solute carrier family 26 member 2)
- NPDC1 (neural proliferation, differentiation and control 1)
- ASRGL1 (asparaginase and isoaspartyl peptidase 1)
- NT5E (5'-nucleotidase ecto)
- CYP4X1 (cytochrome P450 family 4 subfamily X member 1)
- CD44 (CD44 molecule (IN blood group))
- HGD (homogentisate 1,2-dioxygenase)
- TMC5 (transmembrane channel like 5)
- CRABP2 (cellular retinoic acid binding protein 2)
- ELF5 (E74 like ETS transcription factor 5)
- RASSF6 (Ras association domain family member 6)
- SCGB2A2 (secretoglobin family 2A member 2)
- FOXA2 (forkhead box A2)
- SFN (stratifin)
- EGFL6 (EGF like domain multiple 6)
- PLA2G4A (phospholipase A2 group IVA)
- IGF2 (insulin like growth factor 2)
- EPHB2 (EPH receptor B2)
- ELAPOR1 (endosome-lysosome associated apoptosis and autophagy regulator 1)
- GCNT3 (glucosaminyl (N-acetyl) transferase 3, mucin type)
- LRRN1 (leucine rich repeat neuronal 1)
- SLC38A1 (solute carrier family 38 member 1)
- PLPP2 (phospholipid phosphatase 2)
- TMEFF1 (transmembrane protein with EGF like and two follistatin like domains 1)
- TTK (TTK protein kinase)
- TRPC1 (transient receptor potential cation channel subfamily C member 1)
- ST8SIA4 (ST8 alpha-N-acetyl-neuraminide alpha-2,8-sialyltransferase 4)
- CYP39A1 (cytochrome P450 family 39 subfamily A member 1)
- MSX2 (msh homeobox 2)
- CEACAM1 (CEA cell adhesion molecule 1)
- NR3C1 (nuclear receptor subfamily 3 group C member 1)
- ATP8B2 (ATPase phospholipid transporting 8B2)
- GAD1 (glutamate decarboxylase 1)
- AGR2 (anterior gradient 2, protein disulphide isomerase family member)
- NDC80 (NDC80 kinetochore complex component)
- LRCH2 (leucine rich repeats and calponin homology domain containing 2)
- DEPDC1 (DEP domain containing 1)

Signature: Endometrial_Maxwell05_66genes
Table 1. Differentially expressed genes characteristic of endometrioid serous carcinomas Abbreviations: E  endometrioid carcinoma; PS  papillary serous carcinoma; MMT  mixed mullerian tumors.
